Organism: Homo sapiens
Source: miEAA, NPInter precursor

microRNAs (1):
- hsa-mir-6766

microRNA set: NONHSAG003221
